microRNA set: NONHSAG017425
Species: Homo sapiens
Database: miEAA, NPInter precursor

microRNAs (1):
- hsa-mir-196a-2
